Organism: Homo sapiens
Source: miEAA, NPInter mature

microRNAs (8):
hsa-miR-643, hsa-miR-9-3p, hsa-miR-577, hsa-miR-3121-3p, hsa-miR-3146, hsa-miR-1264, hsa-miR-576-3p, hsa-miR-3163

microRNA set: PLEKHA6
